Disease: muscular dystrophy-dystroglycanopathy type B6
Species: Homo sapiens
Database: GenCC gene-disease validity submissions
Identifier: MONDO:0012138

Genes (1):
- LARGE1 (LARGE xylosyl- and glucuronyltransferase 1): definitive (autosomal recessive, G2P) PMID:12966029 PMID:17436019; strong (autosomal recessive, PanelApp Australia) PMID:12966029 PMID:17436019
